Disease: Leber congenital amaurosis with early-onset deafness
Species: Saccharomyces cerevisiae S288C
Database: Alliance of Genome Resources disease annotations
Description: A sensory system disease characterized by early-onset and severe photoreceptor and cochlear cell loss that has material basis in heterozygous mutation in the TUBB4B gene on chromosome 9q34.3.
Identifier: DOID:0112240
Synonyms: LCAEOD; TUBB4B-related condition; TUBB4B-RELATED DISORDERS
Parent terms: is a autosomal dominant disease; is a Leber congenital amaurosis
Evidence codes: IEA electronic annotation

Associated genes (1):
- TUB2 (beta-tubulin): implicated via orthology, IEA based on TUBB4B (Hsa), Tubb4b (Mmu)
